RNF32-DT (Homo sapiens): relations recorded in curated interaction databases

RNF32-DT interacts with CDC5L (IntAct) [PMID 20467437].